determination of left/right asymmetry in lateral mesoderm
Rattus norvegicus, Gene Ontology annotations

The establishment of the lateral mesoderm with respect to the left and right halves.

Identifier: GO:0003140
Parent terms: is a determination of left/right symmetry; part of lateral mesoderm development
Aspect: biological process
Evidence codes: IEA electronic annotation; ISO sequence orthology; ISS sequence or structural similarity

Genes annotated directly (5):
- Cited2 (Cbp/p300 interacting transactivator with ED-rich tail 2): involved in, ISO
- Nodal (nodal growth differentiation factor): involved in, IEA; ISO
- Shh (sonic hedgehog signaling molecule): involved in, ISO
- Smad2 (SMAD family member 2): involved in, ISO
- Smo (smoothened, frizzled class receptor): involved in, ISS; ISO
